# respiratory system process

Organism: Homo sapiens
Source: Gene Ontology annotations
Aspect: biological process
Evidence codes: IEA electronic annotation; ISS sequence or structural similarity

A process carried out by the organs or tissues of the respiratory system. The respiratory system is an organ system responsible for respiratory gaseous exchange.

Genes annotated directly (3):
- YWHAZ (tyrosine 3-monooxygenase/tryptophan 5-monooxygenase activation protein zeta): involved in, IEA
- ECEL1 (endothelin converting enzyme like 1): involved in, ISS; IEA
- BLOC1S6 (biogenesis of lysosomal organelles complex 1 subunit 6): involved in, IEA

Further genes annotated to more specific terms (4):
- GAA (alpha glucosidase)
- NEK10 (NIMA related kinase 10)
- ODAD4 (outer dynein arm docking complex subunit 4)
- TNNC1 (troponin C1, slow skeletal and cardiac type)

Identifier: GO:0003016
Synonyms: respiratory gaseous exchange
Parent terms: is a system process; part of respiratory gaseous exchange by respiratory system
Child terms with annotated genes: diaphragm contraction (2); mucociliary clearance (2)
